Organism: Drosophila melanogaster
Source: Alliance of Genome Resources curated wild-type expression (part 2 of 2)

Genes expressed here, continued:
- lt: (larval stage, northern) PMID:2111263
- LysRS: (embryonic stage, RNA in situ) PMID:10233165
- mahe: (wandering third instar larval stage, RT-PCR) PMID:26400611; (third instar larval stage, immunohistochemistry) PMID:26400611
- mam (mastermind): (embryonic stage 14, immunohistochemistry) PMID:8725234; (embryonic stage 15, immunohistochemistry) PMID:8725234
- Manf: (embryonic stage 16, RNA in situ) PMID:19164766; (embryonic stage 16, RNA in situ); 8 more
- mats: (larval stage, immunohistochemistry) PMID:19913529
- mbl (muscleblind): (third instar larval stage, immunohistochemistry) PMID:15703191
- Mcr: (embryonic stage 16, RNA in situ) PMID:24496626; (embryonic stage 11, RNA in situ) PMID:24496626; 7 more
- Mdh2: (wandering third instar larval stage, transcript expression) PMID:24374353; (prepupal stage P2, transcript expression) PMID:24374353; 4 more
- Mdr65 (Multi drug resistance 65): (wandering third instar larval stage, RNA in situ) PMID:15832942
- mdu: (embryonic stage 16, RNA in situ); (embryonic stage 15, RNA in situ); 2 more
- MED24: (prepupal stage P1, transcript expression) PMID:24374353; (wandering third instar larval stage, transcript expression) PMID:24374353; 3 more
- Meltrin (meltrin): (wandering third instar larval stage, in situ reporter)
- Men-b: (wandering third instar larval stage, in situ reporter)
- Met (Methoprene-tolerant): (wandering third instar larval stage, in situ reporter) PMID:29255055; (wandering third instar larval stage, in situ reporter) PMID:28522854
- mew: (embryonic stage 15, RNA in situ); (embryonic stage 13, RNA in situ); 2 more
- MFS12: (embryonic stage 16, RNA in situ) PMID:18255354; (embryonic stage 14, RNA in situ) PMID:18255354; 1 more
- MFS14: (embryonic stage 16, RNA in situ) PMID:18255354
- MFS15: (embryonic stage 17, RNA in situ) PMID:18255354; (embryonic stage 15, RNA in situ) PMID:18255354; 5 more
- MFS9: (embryonic stage 16, RNA in situ) PMID:18255354; (embryonic stage 17, RNA in situ) PMID:18255354; 3 more
- Mi-2: (wandering third instar larval stage, in situ reporter)
- Mic26-27: (wandering third instar larval stage, in situ reporter)
- mir-12 (mir-12 stem loop): (embryonic stage 9, RNA in situ) PMID:16330759; (embryonic stage 8, RNA in situ) PMID:16330759; 3 more
- mir-283: (embryonic stage 9, RNA in situ) PMID:16330759; (embryonic stage 11, RNA in situ) PMID:16330759; 3 more
- mir-304: (embryonic stage 10, RNA in situ) PMID:16330759; (early extended germ band stage, RNA in situ) PMID:16330759; 3 more
- mir-310: (third instar larval stage, in situ reporter) PMID:20615957
- mir-375: (embryonic stage 13, RNA in situ) PMID:16330759
- mir-8: (embryonic stage 12, RNA in situ) PMID:16330759
- Mlc1: (embryonic stage 15, RNA in situ); (embryonic stage 13, RNA in situ); 2 more
- Mnt: (embryonic stage 15, RNA in situ) PMID:11404084; (embryonic stage 15, RNA in situ); 8 more
- Mob2: (wandering third instar larval stage, in situ reporter)
- mrt: (wandering third instar larval stage, in situ reporter)
- ms(3)73D: (wandering third instar larval stage, in situ reporter)
- MsrA: (third instar larval stage, RNA in situ) PMID:1295740
- Mt2: (third instar larval stage, in situ reporter) PMID:18183295
- mts: (third instar larval stage, RNA in situ) PMID:1320961
- Muc11A: (embryonic stage 16, RNA in situ) PMID:18725942; (embryonic stage 14, RNA in situ) PMID:18725942; 4 more
- Muc12Ea: (embryonic stage 15, RNA in situ) PMID:18725942; (embryonic stage 14, RNA in situ) PMID:18725942
- Muc14A: (third instar larval stage, RNA in situ) PMID:18725942
- Muc18B: (third instar larval stage, RT-PCR) PMID:18725942
- Muc26B: (third instar larval stage, RT-PCR) PMID:18725942
- Muc30E: (third instar larval stage, RT-PCR) PMID:18725942
- Muc4B: (third instar larval stage, RT-PCR) PMID:18725942
- Muc68Ca: (third instar larval stage, RT-PCR) PMID:18725942
- Muc68D: (third instar larval stage, RT-PCR) PMID:18725942
- Muc96D: (embryonic stage 14, RNA in situ) PMID:18725942; (embryonic stage 16, RNA in situ) PMID:18725942; 4 more
- Mur18B: (third instar larval stage, RT-PCR) PMID:18725942
- Mur29B: (third instar larval stage, RT-PCR) PMID:18725942
- Mur2B: (embryonic stage 16, RNA in situ) PMID:18725942; (embryonic stage 17, RNA in situ) PMID:18725942; 3 more
- Mur89F: (embryonic stage 13, RNA in situ) PMID:18725942; (embryonic stage 14, RNA in situ) PMID:18725942; 4 more
- Mvl (Malvolio): (embryonic stage 17, RNA in situ) PMID:21698206; (embryonic stage 14, RNA in situ) PMID:21698206; 7 more
- NAAT1: (third instar larval stage, RNA in situ) PMID:18718864
- Nak: (wandering third instar larval stage, in situ reporter)
- Nap1: (wandering third instar larval stage, in situ reporter)
- NaPi-T: (embryonic stage 16, RNA in situ) PMID:18255354; (embryonic stage 15, RNA in situ) PMID:18255354
- NAT1: (third instar larval stage, RNA in situ) PMID:17716306
- ncm (nucampholin): (embryonic stage 16, RNA in situ); (embryonic stage 15, RNA in situ); 2 more
- nebu: (embryonic stage 16, RNA in situ); (embryonic stage 15, RNA in situ); 2 more
- ng3: (third instar larval stage, northern) PMID:8510164
- Nhe2: (embryonic stage 16, RNA in situ); (embryonic stage 14, RNA in situ); 2 more
- NK7.1: (wandering third instar larval stage, in situ reporter)
- NKCC: (embryonic stage 14, RNA in situ) PMID:19828839; (embryonic stage 17, RNA in situ) PMID:19828839; 2 more
- nmo: (wandering third instar larval stage, in situ reporter)
- Nnf1a: (wandering third instar larval stage, in situ reporter)
- Noa36: (embryonic stage 13, RNA in situ); (embryonic stage 15, RNA in situ); 2 more
- nonA: (third instar larval stage, protein expression) PMID:2495915
- Np: (embryonic stage 15, RNA in situ) PMID:30601807; (embryonic stage 16, in situ reporter) PMID:30601807; 6 more
- Npc2a (Niemann-Pick type C-2a): (embryonic stage 15, RNA in situ) PMID:17804599; (embryonic stage 16, RNA in situ) PMID:17804599; 3 more
- Npc2d: (embryonic stage 14, RNA in situ) PMID:17804599; (embryonic stage 15, RNA in situ) PMID:17804599; 3 more
- Npc2h: (embryonic stage 16, RNA in situ) PMID:17804599; (embryonic stage 14, RNA in situ) PMID:17804599; 3 more
- Nrg: (embryonic stage 15, immunohistochemistry) PMID:2805067; (embryonic stage 17, immunohistochemistry) PMID:2805067; 1 more
- Nrx-IV: (embryonic stage 11, northern) PMID:8978610; (embryonic stage 15, northern) PMID:8978610; 6 more
- Nsf2: (larval stage, RNA in situ) PMID:7624376
- NTPase: (embryonic stage 15, RNA in situ); (embryonic stage 14, RNA in situ); 2 more
- NUCB1 (Nucleobindin 1): (embryonic stage 17, immunohistochemistry) PMID:10446275; (embryonic stage 11, RNA in situ) PMID:10446275; 12 more
- Nup205: (embryonic stage 17, in situ reporter) PMID:18245337; (second instar larval stage, in situ reporter) PMID:18245337; 2 more
- nyo: (embryonic stage 14, RNA in situ); (embryonic stage 16, RNA in situ); 2 more
- Oct-TyrR: (third instar larval stage, in situ reporter) PMID:25743690
- Octbeta2R: (third instar larval stage, RT-PCR) PMID:25743690
- ome: (embryonic stage 15, RNA in situ); (embryonic stage 16, RNA in situ); 2 more
- osa: (larval stage, immunohistochemistry) PMID:10601025
- Osbp: (embryonic stage 16, RNA in situ); (embryonic stage 14, RNA in situ); 2 more
- OSCP1: (third instar larval stage, immunohistochemistry) PMID:24939707
- osp: (embryonic stage 15, RNA in situ); (embryonic stage 14, RNA in situ); 2 more
- Ost48 (Oligosaccharyltransferase 48kD subunit): (embryonic stage 14, RNA in situ); (embryonic stage 13, RNA in situ); 2 more
- p115: (embryonic stage 13, RNA in situ); (embryonic stage 15, RNA in situ); 2 more
- p24-1: (embryonic stage 13, RNA in situ); (embryonic stage 15, RNA in situ); 3 more
- P58IPK: (embryonic stage 13, RNA in situ); (embryonic stage 14, RNA in situ); 2 more
- Pak: (prepupal stage P3, transcript expression) PMID:24374353; (prepupal stage P1, transcript expression) PMID:24374353; 3 more
- Pak3: (wandering third instar larval stage, in situ reporter)
- Pal1: (embryonic stage 16, RNA in situ); (embryonic stage 15, RNA in situ); 2 more
- PAPLA1: (embryonic stage 13, RNA in situ); (embryonic stage 16, RNA in situ); 2 more
- Papss: (embryonic stage 16, RNA in situ); (embryonic stage 14, RNA in situ); 2 more
- pasi1: (embryonic stage 15, RNA in situ) PMID:26329602; (embryonic stage 14, RNA in situ) PMID:26329602; 1 more
- pasi2: (embryonic stage 16, RNA in situ) PMID:26329602; (embryonic stage 15, RNA in situ) PMID:26329602; 1 more
- Past1 (Putative Achaete Scute Target 1): (embryonic stage 16, RNA in situ); (embryonic stage 15, RNA in situ); 2 more
- path: (third instar larval stage, in situ reporter) PMID:7796812
- Patj: (embryonic stage 16, immunohistochemistry) PMID:12930776
- Pc: (embryonic stage, immunohistochemistry) PMID:8095152; (third instar larval stage, immunohistochemistry) PMID:1353445; 1 more
- Pcl: (larval stage, immunohistochemistry) PMID:7956837
- Pebp1: (larval stage, western) PMID:19309003
- per: (larval stage, in situ reporter) PMID:10842219
- pes: (wandering third instar larval stage, RNA in situ) PMID:21948708; (third instar - cleared gut stage, RNA in situ) PMID:21948708
- Pgant1: (embryonic stage 13, RNA in situ); (embryonic stage 17, RNA in situ) PMID:16251381; 4 more
- Pgant35A: (embryonic stage 16, RNA in situ) PMID:16251381; (embryonic stage 17, RNA in situ) PMID:16251381
- Pgant5: (embryonic stage 17, RNA in situ) PMID:16251381; (embryonic stage 16, RNA in situ) PMID:16251381
- Pgant6: (embryonic stage 16, RNA in situ); (embryonic stage 16, RNA in situ) PMID:16251381; 4 more
- Pgant9: (wandering third instar larval stage, RT-PCR) PMID:30158631; (embryonic stage 17, RNA in situ) PMID:16251381; 1 more
- PGRP-LA (Peptidoglycan recognition protein LA): (larval stage, RT-PCR) PMID:23922788
- PGRP-LF: (larval stage, immunohistochemistry) PMID:18474356
- ph-d: (third instar larval stage, immunohistochemistry) PMID:1353445
- ph-p: (third instar larval stage, immunohistochemistry) PMID:1353445
- PH4alphaSG1: (embryonic stage 13, RNA in situ); (embryonic stage 16, RNA in situ); 2 more
- PH4alphaSG2: (embryonic stage 14, RNA in situ); (embryonic stage 13, RNA in situ); 2 more
- Phm: (embryonic stage 13, RNA in situ); (embryonic stage 14, RNA in situ); 2 more
- Pi4KIIalpha: (third instar larval stage, immunohistochemistry) PMID:22791894
- Picot: (embryonic stage 13, RNA in situ) PMID:18255354; (embryonic stage 16, RNA in situ) PMID:18255354; 3 more
- Piezo: (third instar larval stage, in situ reporter) PMID:22343891
- Pig1: (larval stage, northern) PMID:3118208
- pip: (embryonic stage 15, RNA in situ); (embryonic stage 14, northern) PMID:9827800; 11 more
- pit: (embryonic stage 11, RNA in situ) PMID:9716523
- Pka-C1: (wandering third instar larval stage, in situ reporter)
- Plc21C: (wandering third instar larval stage, in situ reporter)
- PolE1: (larval stage, RNA in situ) PMID:21898761
- PolE4: (third instar larval stage, in situ reporter) PMID:19150446
- Pp1-87B: (larval stage, protein expression) PMID:12524522
- Pp2A-29B: (third instar larval stage, RNA in situ) PMID:1320961
- PRAS40: (third instar larval stage, RT-PCR) PMID:22264732
- PRL-1: (third instar larval stage, immunohistochemistry) PMID:23577193; (second instar larval stage, immunohistochemistry) PMID:23577193; 1 more
- Prosalpha3 (Proteasome alpha3 subunit): (third instar larval stage, in situ reporter) PMID:12421421; (second instar larval stage, in situ reporter) PMID:12421421
- Prx4: (embryonic stage 14, RNA in situ); (embryonic stage 15, RNA in situ); 2 more
- ps: (embryonic stage 15, RNA in situ); (embryonic stage 13, RNA in situ); 2 more
- Psc: (third instar larval stage, immunohistochemistry) PMID:7687213
- Pten: (embryonic stage 15, RNA in situ); (embryonic stage 14, RNA in situ); 2 more
- Ptip: (wandering third instar larval stage, in situ reporter)
- Ptp10D: (embryonic stage, immunohistochemistry) PMID:1657402
- Pura (Puratrophin-1-like): (embryonic stage 11, RNA in situ) PMID:21963537
- Pvf1: (embryonic stage 12, immunohistochemistry) PMID:17462868; (embryonic stage 16, RNA in situ); 9 more
- Pvr: (embryonic stage 14, RNA in situ) PMID:17462868; (embryonic stage 15, RNA in situ) PMID:17462868; 5 more
- qsm: (embryonic stage 13, RNA in situ); (embryonic stage 15, RNA in situ); 2 more
- Qsox1: (embryonic stage 14, RNA in situ); (embryonic stage 16, RNA in situ); 2 more
- qtc: (embryonic stage 13, RNA in situ); (embryonic stage 14, RNA in situ); 2 more
- Rab1: (third instar larval stage, in situ reporter) PMID:22844416; (third instar larval stage, in situ reporter) PMID:22000105
- Rab10 (Rab10): (third instar larval stage, in situ reporter) PMID:22000105; (third instar larval stage, in situ reporter) PMID:22844416
- Rab11: (third instar larval stage, in situ reporter) PMID:22000105; (third instar larval stage, in situ reporter) PMID:22844416; 1 more
- Rab14 (Rab14): (third instar larval stage, in situ reporter) PMID:22000105; (third instar larval stage, in situ reporter) PMID:22844416
- Rab18: (third instar larval stage, in situ reporter) PMID:22000105; (third instar larval stage, in situ reporter) PMID:22844416
- Rab2: (third instar larval stage, in situ reporter) PMID:22844416; (third instar larval stage, in situ reporter) PMID:22000105
- Rab21 (Rab21): (third instar larval stage, in situ reporter) PMID:22000105; (third instar larval stage, in situ reporter) PMID:22844416
- Rab23: (third instar larval stage, in situ reporter) PMID:22844416; (third instar larval stage, in situ reporter) PMID:22000105
- Rab30: (third instar larval stage, in situ reporter) PMID:22844416
- Rab35: (third instar larval stage, in situ reporter) PMID:22844416; (third instar larval stage, in situ reporter) PMID:22000105
- Rab39: (third instar larval stage, in situ reporter) PMID:22000105; (third instar larval stage, in situ reporter) PMID:22844416
- Rab4: (third instar larval stage, in situ reporter) PMID:22844416; (third instar larval stage, in situ reporter) PMID:22000105
- Rab5: (third instar larval stage, in situ reporter) PMID:22000105; (third instar larval stage, in situ reporter) PMID:22844416
- Rab6: (third instar larval stage, in situ reporter) PMID:22000105; (third instar larval stage, in situ reporter) PMID:22844416; 4 more
- Rab7: (third instar larval stage, in situ reporter) PMID:22000105; (third instar larval stage, in situ reporter) PMID:22844416
- Rab8 (Rab8): (third instar larval stage, in situ reporter) PMID:22844416; (third instar larval stage, in situ reporter) PMID:22000105
- Rab9: (third instar larval stage, in situ reporter) PMID:22844416; (third instar larval stage, in situ reporter) PMID:22000105
- RabX1: (third instar larval stage, in situ reporter) PMID:22844416; (third instar larval stage, in situ reporter) PMID:22000105
- RagC-D: (embryonic stage 14, RNA in situ); (embryonic stage 16, RNA in situ); 2 more
- Rala: (wandering third instar larval stage, in situ reporter) PMID:21350007
- RanGAP: (larval stage, immunohistochemistry) PMID:11702947
- RapGAP1: (wandering third instar larval stage, in situ reporter)
- Ras64B: (larval stage, in situ reporter) PMID:8404533
- Rcc1: (larval stage, immunohistochemistry) PMID:2022188
- rdog: (wandering third instar larval stage, in situ reporter)
- RecQ4: (third instar larval stage, in situ reporter) PMID:18755177
- ReepB: (embryonic stage 16, RNA in situ) PMID:23841016; (embryonic stage 14, RNA in situ) PMID:23841016; 1 more
- Rel (Relish): (prepupal stage P2, northern) PMID:11973616; (prepupal stage P1, northern) PMID:11973616; 4 more
- rept (reptin): (prepupal stage P4, transcript expression) PMID:24374353; (wandering third instar larval stage, transcript expression) PMID:24374353; 3 more
- RFeSP: (third instar larval stage, RNA in situ) PMID:20652954
- Rho1: (wandering third instar larval stage, in situ reporter)
- Rint1: (embryonic stage 13, RNA in situ); (embryonic stage 16, RNA in situ); 2 more
- Rop (Ras opposite): (embryonic stage 17, immunohistochemistry) PMID:7917291; (embryonic stage 14, immunohistochemistry) PMID:7917291; 3 more
- roq: (embryonic stage 14, RNA in situ); (embryonic stage 16, RNA in situ); 2 more
- RpL40 (Ribosomal protein L40): (third instar larval stage, northern) PMID:1381584
- RpL8: (third instar larval stage, northern) PMID:10333574
- rpr: (pupal stage P5(ii), northern) PMID:17339378; (late third instar larval stage, northern) PMID:11973616; 4 more
- RpS27A: (third instar larval stage, northern) PMID:8068011
- Rsod: (embryonic stage 15, RNA in situ); (embryonic stage 14, RNA in situ); 2 more
- rst: (third instar larval stage, immunohistochemistry) PMID:19415632
- sage: (embryonic stage 14, in situ reporter) PMID:23578928; (embryonic stage 15, in situ reporter) PMID:23578928; 40 more
- sano: (larval stage, RT-PCR) PMID:25122890; (embryonic stage, RNA in situ) PMID:19956736; 1 more
- Sap130: (wandering third instar larval stage, in situ reporter)
- Sar1: (embryonic stage 16, RNA in situ); (embryonic stage 15, RNA in situ); 2 more
- sau: (embryonic stage 16, RNA in situ); (embryonic stage 14, RNA in situ); 2 more
- scat: (embryonic stage 16, RNA in situ); (embryonic stage 15, RNA in situ); 2 more
- scb (scab): (embryonic stage 14, RNA in situ) PMID:9409675; (embryonic stage 16, RNA in situ) PMID:9409675; 3 more
- scf: (larval stage, immunohistochemistry) PMID:9774687
- Scr: (embryonic stage 12, immunohistochemistry) PMID:7498737; (embryonic stage 11, immunohistochemistry) PMID:7498737; 1 more
- scu: (third instar larval stage, northern) PMID:9585418
- sd: (embryonic stage 16, RNA in situ) PMID:18987343
- Sebp1: (third instar larval stage, protein expression) PMID:7882975
- Sebp3: (third instar larval stage, protein expression) PMID:7882975
- Sec22: (embryonic stage 15, RNA in situ); (embryonic stage 16, RNA in situ); 2 more
- Sec23: (embryonic stage 13, RNA in situ); (embryonic stage 16, RNA in situ); 2 more
- Sec24CD: (embryonic stage 15, RNA in situ); (embryonic stage 13, RNA in situ); 2 more
- Sec6: (embryonic stage 13, RNA in situ); (embryonic stage 15, RNA in situ); 2 more
- Sec61alpha: (embryonic stage 16, RNA in situ); (embryonic stage 14, RNA in situ); 2 more
- Sec61beta: (embryonic stage 15, RNA in situ); (embryonic stage 14, RNA in situ); 3 more
- Sec63: (embryonic stage 13, RNA in situ); (embryonic stage 16, RNA in situ); 2 more
- SecCl: (third instar larval stage, in situ reporter) PMID:27172217
- Seipin: (larval stage, RT-PCR) PMID:21533227; (larval stage, RNA in situ) PMID:21533227
- sel: (embryonic stage 13, immunohistochemistry) PMID:20970335; (embryonic stage 13, RNA in situ); 3 more
- sens: (embryonic stage 16, RNA in situ); (embryonic stage 15, RNA in situ); 2 more
- Ser: (embryonic stage, immunohistochemistry) PMID:1840519; (embryonic stage, RNA in situ) PMID:1840519; 1 more
- SERCA: (embryonic stage 13, RNA in situ); (embryonic stage 15, RNA in situ); 2 more
- SerRS-m: (embryonic stage, RNA in situ) PMID:10233165
- sgg: (embryonic stage 16, in situ reporter) PMID:32760087
- Sgs1: (third instar larval stage, RT-PCR) PMID:18725942; (wandering third instar larval stage, protein expression) PMID:825230; 1 more
- Sgs3: (wandering third instar larval stage, protein expression) PMID:825230; (third instar larval stage, RT-PCR) PMID:18725942; 1 more
- Sgs4: (larval stage, in situ reporter) PMID:10625538; (late third instar larval stage, northern) PMID:17339378; 1 more
- Sgs5: (wandering third instar larval stage, protein expression) PMID:825230
- Sgs6: (wandering third instar larval stage, protein expression) PMID:825230
- Sgs7: (third instar larval stage, northern) PMID:6279311
- Shark: (late embryonic stage, immunohistochemistry) PMID:7892198
- shg: (embryonic stage 15, RNA in situ); (embryonic stage 16, immunohistochemistry) PMID:12930776; 6 more
- shv: (embryonic stage 16, RNA in situ); (embryonic stage 14, RNA in situ); 2 more
- sick: (embryonic stage 14, RNA in situ); (embryonic stage 13, RNA in situ); 2 more
- sigmar: (pupal stage P6, RNA in situ) PMID:25836674; (pupal stage P6, RT-PCR) PMID:25836674
- Sik2: (third instar larval stage, RT-PCR) PMID:21127058
- sip3 (septin interacting protein 3): (embryonic stage 14, RNA in situ); (embryonic stage 16, RNA in situ); 2 more
- Sirt1: (wandering third instar larval stage, in situ reporter)
- slbo: (wandering third instar larval stage, in situ reporter)
- Slh: (embryonic stage 13, RNA in situ); (embryonic stage 16, RNA in situ) PMID:8675012; 6 more
- slif: (embryonic stage 15, RNA in situ); (embryonic stage 16, RNA in situ); 2 more
- slim: (embryonic stage 16, RNA in situ); (embryonic stage 14, RNA in situ); 2 more
- sls (sallimus): (embryonic stage 16, RNA in situ) PMID:10669599; (embryonic stage 12, RNA in situ) PMID:10669599; 6 more
- smash: (embryonic stage 15, immunohistochemistry) PMID:29358210
- Snmp1 (Sensory neuron membrane protein 1): (third instar - cleared gut stage, RNA in situ) PMID:21948708; (third instar - partially cleared gut stage, RNA in situ) PMID:21948708; 1 more
- Snr1: (larval stage, western) PMID:7579694; (third instar larval stage, immunohistochemistry) PMID:12645932
- Sod1: (embryonic stage, immunohistochemistry) PMID:15019982; (larval stage, immunohistochemistry) PMID:15019982
- Sox14: (third instar larval stage, RNA in situ) PMID:11731252
- SoxN: (third instar larval stage, protein expression) PMID:11731252
- Spase12: (embryonic stage 16, RNA in situ); (embryonic stage 13, RNA in situ); 2 more
- Spase22-23: (embryonic stage 15, RNA in situ); (embryonic stage 16, RNA in situ); 2 more
- Spase25: (embryonic stage 15, RNA in situ); (embryonic stage 14, RNA in situ); 3 more
- spen: (wandering third instar larval stage, in situ reporter)
- spir: (wandering third instar larval stage, in situ reporter)
- Spn55B: (third instar larval stage, RT-PCR) PMID:28257485
- spri: (wandering third instar larval stage, in situ reporter)
- sqh: (embryonic stage 14, immunohistochemistry) PMID:20920606
- sqz: (wandering third instar larval stage, in situ reporter)
- Src42A: (embryonic stage, immunohistochemistry) PMID:18305002
- Srp19: (embryonic stage 14, RNA in situ); (embryonic stage 15, RNA in situ); 2 more
- Srp68: (embryonic stage 16, RNA in situ); (embryonic stage 14, RNA in situ); 2 more
- Srp9: (embryonic stage 13, RNA in situ); (embryonic stage 14, RNA in situ); 2 more
- SrpRalpha: (embryonic stage 13, RNA in situ); (embryonic stage 15, RNA in situ); 3 more
- Sry-beta: (third instar larval stage, in situ reporter) PMID:7700229
- Stim: (embryonic stage 15, immunohistochemistry) PMID:18950512; (embryonic stage 13, RNA in situ) PMID:18950512
- stj (straightjacket): (adult stage, in situ reporter) PMID:18391075
- Strica: (third instar larval stage, RNA in situ) PMID:11550090
- Stt3B: (embryonic stage 16, RNA in situ); (embryonic stage 13, RNA in situ); 2 more
- sturkopf (sturkopf): (third instar larval stage, RNA in situ) PMID:23525007; (third instar larval stage, immunohistochemistry) PMID:23525007
- Su(H): (wandering third instar larval stage, in situ reporter)
- su(Hw): (embryonic stage 15, RNA in situ); (embryonic stage 14, RNA in situ); 2 more
- Su(var)205: (larval stage, immunohistochemistry) PMID:12068920
- Su(var)3-9: (third instar larval stage, in situ reporter) PMID:11867540; (third instar larval stage, immunohistochemistry) PMID:11867540
- sud1: (third instar larval stage, RT-PCR) PMID:24550463
- Sur: (embryonic stage 16, RNA in situ) PMID:10506204; (embryonic stage 15, RNA in situ) PMID:10506204; 1 more
- Surf4: (embryonic stage 13, RNA in situ); (embryonic stage 16, RNA in situ); 2 more
- swm: (third instar larval stage, RNA in situ) PMID:18245841
- Synj: (third instar larval stage, in situ reporter) PMID:21931740
- Syx18: (embryonic stage 13, RNA in situ); (embryonic stage 15, RNA in situ); 2 more
- Tapdelta: (embryonic stage 13, RNA in situ); (embryonic stage 15, RNA in situ); 2 more
- tay: (larval stage, immunohistochemistry) PMID:24348264
- TBC1D23: (embryonic stage 13, RNA in situ); (embryonic stage 16, RNA in situ); 2 more
- Tehao: (embryonic stage 16, RNA in situ) PMID:12617819
- TfIIFalpha: (embryonic stage 14, RNA in situ); (embryonic stage 16, RNA in situ); 2 more
- Thor: (embryonic stage 13, RNA in situ); (embryonic stage 16, RNA in situ); 3 more
- ThrRS: (embryonic stage, RNA in situ) PMID:10233165; (embryonic stage 14, RNA in situ); 3 more
- tim: (larval stage, in situ reporter) PMID:10842219
- TM9SF2: (embryonic stage 15, RNA in situ); (embryonic stage 16, RNA in situ); 2 more
- TM9SF3: (embryonic stage 13, RNA in situ); (embryonic stage 14, RNA in situ); 2 more
- Tmem214: (embryonic stage 16, RNA in situ); (embryonic stage 15, RNA in situ); 2 more
- tnc: (third instar larval stage, RT-PCR) PMID:18725942
- Toll-6: (third instar larval stage, in situ reporter) PMID:28076795
- Tom7: (wandering third instar larval stage, in situ reporter)
- toto: (larval stage, in situ reporter) PMID:8725239
- TppII: (embryonic stage 13, RNA in situ); (embryonic stage 14, RNA in situ); 2 more
- TRAM: (embryonic stage 15, RNA in situ); (embryonic stage 14, RNA in situ); 2 more
- trh: (embryonic stage 17, RNA in situ) PMID:8557189; (embryonic stage 8, RNA in situ) PMID:8557189; 12 more
- Trl: (embryonic stage 15, RNA in situ); (embryonic stage 13, RNA in situ); 3 more
- TrpRS: (embryonic stage, immunohistochemistry) PMID:10233165; (embryonic stage, RNA in situ) PMID:10233165
- trr: (third instar larval stage, RNA in situ) PMID:10354481; (third instar larval stage, immunohistochemistry) PMID:21981918
- trx: (third instar larval stage, immunohistochemistry) PMID:7958911; (wandering third instar larval stage, in situ reporter)
- Tsc1: (embryonic stage 15, RNA in situ); (embryonic stage 13, RNA in situ); 2 more
- Tsf2 (Transferrin 2): (embryonic stage 16, RNA in situ); (embryonic stage 15, RNA in situ); 2 more
- tsh: (embryonic stage 17, in situ reporter) PMID:20209436; (first instar larval stage, in situ reporter) PMID:20209436
- Tsp66E: (embryonic stage 13, RNA in situ); (embryonic stage 16, RNA in situ); 2 more
- Tsp96F: (embryonic stage 13, RNA in situ); (embryonic stage 16, RNA in situ); 2 more
- tutl: (embryonic stage 13, RNA in situ) PMID:19686588; (embryonic stage 14, RNA in situ) PMID:19686588
- twr: (embryonic stage 14, RNA in situ); (embryonic stage 15, RNA in situ); 2 more
- tws: (larval stage, western) PMID:8383623
- TyrR: (third instar larval stage, in situ reporter) PMID:25743690
- TyrRS: (embryonic stage, RNA in situ) PMID:10233165
- Uba1: (wandering third instar larval stage, in situ reporter)
- Uba5: (embryonic stage 13, RNA in situ); (embryonic stage 14, RNA in situ); 2 more
- Uck: (embryonic stage 13, RNA in situ); (embryonic stage 16, RNA in situ); 2 more
- Ufc1: (embryonic stage 13, RNA in situ); (embryonic stage 16, RNA in situ); 2 more
- Ufl1: (embryonic stage 16, RNA in situ); (embryonic stage 13, RNA in situ); 2 more
- Ufsp2 (UFM1 specific peptidase 2): (embryonic stage 16, RNA in situ); (embryonic stage 13, RNA in situ); 2 more
- uif: (embryonic stage, immunohistochemistry) PMID:19818339
- Unc-115a: (embryonic stage 16, RNA in situ); (embryonic stage 13, RNA in situ); 2 more
- usp: (third instar - cleared gut stage, immunohistochemistry) PMID:21981918; (third instar larval stage L2, immunohistochemistry) PMID:21981918; 9 more
- ValRS: (embryonic stage, RNA in situ) PMID:10233165
- vari: (embryonic stage 15, immunohistochemistry) PMID:18847477; (embryonic stage 15, immunohistochemistry) PMID:17267446; 6 more
- Vdup1: (embryonic stage 15, RNA in situ); (embryonic stage 16, RNA in situ); 2 more
- veli: (embryonic stage 15, immunohistochemistry) PMID:18177979
- Vha16-1: (embryonic stage, immunohistochemistry) PMID:11206329; (third instar larval stage, western) PMID:11206329; 1 more
- Vha55: (wandering third instar larval stage, in situ reporter)
- vib: (wandering third instar larval stage, in situ reporter)
- vig: (wandering third instar larval stage, in situ reporter)
- vvl: (larval stage, immunohistochemistry) PMID:20457811
- wbl: (embryonic stage 16, RNA in situ) PMID:11076773
- Wbp2: (third instar larval stage, immunohistochemistry) PMID:21311569
- whd: (wandering third instar larval stage, in situ reporter)
- wol: (embryonic stage 16, RNA in situ); (embryonic stage 14, RNA in situ); 2 more
- wrm1: (embryonic stage 13, RNA in situ); (embryonic stage 16, RNA in situ); 2 more
- wrm2: (embryonic stage 15, RNA in situ); (embryonic stage 14, RNA in situ); 2 more
- wun: (wandering third instar larval stage, in situ reporter)
- Xbp1: (embryonic stage 15, RNA in situ); (embryonic stage 15, RNA in situ) PMID:17170705; 4 more
- Xpd: (third instar larval stage, immunohistochemistry) PMID:10198066
- yip2: (embryonic stage 13, RNA in situ); (embryonic stage 15, RNA in situ); 2 more
- z: (third instar larval stage L2, northern) PMID:2853686; (third instar larval stage L1, northern) PMID:2853686; 2 more
- zetaCOP: (embryonic stage 16, RNA in situ) PMID:21041443
- zip: (wandering third instar larval stage, in situ reporter)
- Zip48C: (embryonic stage 16, RNA in situ); (embryonic stage 15, RNA in situ); 2 more
- Zip89B: (third instar larval stage, in situ reporter) PMID:26545796
- Zw10: (embryonic stage 15, RNA in situ); (embryonic stage 14, RNA in situ); 2 more

Further genes annotated to more specific terms (59):
Osi20 boca GM130 CG8303 Debcl js drm Ctu1 spz5 CG6847 lama Osi12 AMPdeam alpha-Cat CG43366 Mmp1 slow asl CG8630 puc geminin slv CG14356 WASp CG11200
D Spn43Aa deltaCOP CG11537 Apoltp Gasp CG7179 beta-Man Aldh-III net retn nuf toe CG13698 Swim dsx-c73A serp Fatp2 CG18549 CG3164 Cpr64Ad eyg CG16820 CG31871 Catsup
IP3K2 Osi9 mey Spp Plp Jhbp2 Adf1 mnd CG11686

Structure: embryonic/larval salivary gland
Salivary gland of the embryo/larva.
Identifier: FBbt:00001878
Synonyms: larval salivary gland
Parent terms: is a salivary gland; is a ectodermal derivative; part of larval digestive system
Child terms with annotated genes: salivary gland imaginal ring (13); embryonic/larval salivary gland duct (46); embryonic/larval salivary gland body (131)
